GO term: intracellularly cyclic nucleotide-activated monoatomic cation channel activity
Species: Homo sapiens
Database: Gene Ontology annotations
Description: Enables the transmembrane transfer of a monoatomic cation by a channel that opens when intracellular cyclic nucleotide has been bound by the channel complex or one of its constituent parts.
Identifier: GO:0005221
Synonyms: intracellular cyclic nucleotide activated monoatomic cation channel activity; intracellular cyclic nucleotide-activated monoatomic cation channel activity
Parent terms: is a intracellularly ligand-gated monoatomic ion channel activity; is a cyclic nucleotide-activated monoatomic ion channel activity; is a ligand-gated monoatomic cation channel activity
Child terms with annotated genes: intracellularly cAMP-activated cation channel activity (9); intracellularly cGMP-activated cation channel activity (7)
Aspect: molecular function
Evidence codes: IEA electronic annotation; TAS traceable author statement

Genes annotated directly (1):
- KCNA10 (potassium voltage-gated channel subfamily A member 10): enables, TAS PMID:9177773

Genes annotated directly: enables, IEA (6):
- CNGA1 (cyclic nucleotide gated channel subunit alpha 1)
- CNGA4 (cyclic nucleotide gated channel subunit alpha 4)
- CNGA2 (cyclic nucleotide gated channel subunit alpha 2)
- CNGA3 (cyclic nucleotide gated channel subunit alpha 3)
- CNGB3 (cyclic nucleotide gated channel subunit beta 3)
- CNGB1 (cyclic nucleotide gated channel subunit beta 1)

Further genes annotated to more specific terms (4):
- AQP1 (aquaporin 1 (Colton blood group))
- HCN1 (hyperpolarization activated cyclic nucleotide gated potassium channel 1)
- HCN2 (hyperpolarization activated cyclic nucleotide gated potassium and sodium channel 2)
- HCN4 (hyperpolarization activated cyclic nucleotide gated potassium channel 4)
